# DBD domain binding

Organism: Homo sapiens
Source: miEAA, miRPathDB GO Molecular function mature

microRNAs (2):
hsa-miR-2681-5p hsa-miR-27a-3p
